PMC2896697-425939.f1.xls-UP-hsa-mir-320c
Homo sapiens, Enrichr library Rummagene signatures

Study: PMC2896697
Set type: gene sets mined from supplementary tables of open-access papers
Resource: https://rummagene.com/

Labelled up (530):
PCDH19, FBXW7, XPO1, FAM120C, RGS9BP, CRKL, NUFIP2, ARF1, KLHL36, CLCN5, RSU1, ALKBH5, RELL1, PCDHA7, EMILIN2, TNKS, TMEM47, IFT57, TBL1XR1, PHF20L1, MLLT3, CYBRD1, ETV1, HS6ST1, GMFB,
GID4, TSPYL5, SLC71A1, NAA40, PHC1, GCNT4, TSC22D3, OXSR1, KRIT1, KIF26A, F13A1, PTGER3, TBX2, CEMIP2, GSPT2, DLX1, SASH1, DLGAP4, CKAP5, MEX3A, MYT1L, YAF2, KCNS3, PTEN, ATG14,
OLA1, SLC35C1, DCP1A, CSNK1E, DNAJA2, ST7, TMCC1, TMEM106B, LRRC4, EIF2B1, SP1, CNOT7, WNK1, SERBP1, EPB41L4B, PCDHA5, RAD9A, SMG7, NCDN, PI15, DHDDS, ACAP2, YWHAZ, ATP13A3, ADGRL1,
WTAP, CXCL14, CPEB1, GOT2, BICDL2, PCDHA9, SRSF7, DICER1, FIGN, CACNA1C, GHITM, TAMALIN, HS2ST1, DMD, AUTS2, HIPK3, ERMN, SNTB2, HDAC4, TRIAP1, MOB3B, TGFBR1, ENAH, PCDHA1, ARMC1,
RANBP2, RXRA, ZNF516, HNRNPF, TRAF7, TLL2, MYH10, TRAPPC8, PALM2AKAP2, TRIM36, PHF1, TNFRSF21, ZNF652, PLCG1, ARPP19, PUS7, PCDHAC2, NXT2, MMP16, PLK3, MYO10, MRPS25, SENP5, PGR, CAPRIN1,
GMCL1, CYRIB, NRN1, RAPGEFL1, RNF150, FZD3, SMARCD2, PHOX2B, SPACDR, AGFG1, RAC1, DIP2C, ACVR2B, PCDHA2, NABP1, NALF1, USP46, BAK1, BMI1, CHGA, NR3C1, GOLGA1, SIAH2, DHX15, TPD52,
GXYLT1, EGR3, ARFIP1, SND1, TFCP2L1, TLK2, CLASP1, POPDC1, SS18, MGRN1, TSC1, RASA1, CD99L2, MN1, STK4, CNOT4, CMPK1, PCDHA13, ATRX, TNRC6B, TANC2, NAP1L5, LRP6, KDM7A, DPM2,
AIF1L, BLCAP, MTMR12, IL6R, SLC5A3, WARS2, NKX2-4, FANCF, GLIS3, LIN7C, HNRNPCL2, IGF1, ARHGAP44, SEMA3A, HELZ, ANKRD52, CRK, IKZF2, N4BP1, PCSK6, GNAI1, BANP, PAK5, SNTB1, FKBP5,
GDAP1, RUSF1, SKAP2, MRFAP1, LPIN3, SPOPL, ZNF3, MEIS2, CHIC1, GABPB2, HOXA10, BHLHE22, ECPAS, SLITRK3, NRP1, FHIP2A, DPYSL3, HIVEP2, ZBTB33, MAPK1, ZFP36L1, IPO5, LHFPL3, SPRED2, GNS,
PCDHA8, YWHAE, ANKFY1, MKLN1, EYA4, SH2B3, PURB, MEX3B, MAP1LC3B2, CYTH1, ENPEP, INSM1, E2F1, ULK1, WWC2, CCND2, KCTD9, COMMD3-BMI1, PHTF2, PCSK1, ARL8B, RAD21, TC2N, NEXMIF, LAMP1,
HACD3, HIPK2, UNKL, RBM24, TENT4B, TFAP2B, FLRT3, HEY1, BOD1L1, ONECUT1, ATF7IP2, MSANTD4, TMEM64, ELL2, HNRNPC, PCDHAC1, FXR1, PRKAG2, UNC5A, MDK, RHOBTB1, BCAT1, YIPF5, PCGF5, ATL3,
SIN3A, PDE4D, ARMCX2, MAX, TNKS2, PCDHA11, PPP1R3F, CCNL2, TOMM70, SPTLC2, MIDEAS, ID4, ETS2, SLC6A8, DCAF12, CNOT6L, CPD, MAP1LC3B, VPS37B, PBX3, CBL, ZMIZ1, GPR107, DTNA, CTSB,
SHMT1, NCAPD3, TFAP2C, EIF5A2, ARPC5, TMEM121B, ELOVL6, OSBPL3, PPP2R2C, KCMF1, SNX16, PDS5A, TPD52L2, MAPK8IP3, USP14, STAG2, PER2, AP3M1, YES1, VIM, PRKAR1A, SUPT7L, CLASP2, SORBS2, ARHGAP26,
CHFR, UBE2Z, ARL4A, RHOBTB3, WLS, ASH2L, PIK3R1, RPL15, MEX3D, AK2, PTPRB, DNER, VKORC1L1, SOBP, ARL5A, HLTF, PARD6B, SHB, SMAP2, S1PR1, PIGK, SLC6A6, MZT1, ADIPOR1, DLG1,
KCTD2, LDLRAD4, RAD23B, CDKN1C, TSHZ3, PDCD4, UBE2D3, VGLL3, SUSD6, TPTEP2-CSNK1E, CALD1, DLG2, MTDH, PPIL2, TGFBR2, ING5, ABCC5, CNBP, LOXL3, NEGR1, PFKM, DIXDC1, RIMS4, SELENON, GLRA3,
POLE4, MAT2A, DBN1, TIAM1, NPAS2, MYRF, COPS2, ANKH, BMP3, RAP2B, DCBLD2, FLNC, DCUN1D4, MIER1, LNPK, PTBP3, FAM117B, ABHD13, CDH20, MAPK1IP1L, CDH2, ZC3H7B, SH2D4B, VPS39, ONECUT2,
ZFHX4, FOXO3, BIRC8, MRFAP1L1, RAI2, PCGF3, SOX4, SREK1IP1, RIT1, PYGO2, PRRG1, KITLG, CDK13, RIMKLA, CYTH3, USP44, PCDHA6, SALL2, MOB3C, MEGF11, MINDY2, PAN3, SGCB, NRL, ATP6V1A,
ATP11A, CALN1, KIAA1549, PPM1H, SATB2, OTUD7B, WDR1, CREBRF, TNPO1, SORCS1, PPP1R16B, LRRTM1, PDE12, NDRG3, YTHDF1, TWF1, XIAP, TCEA1, SMIM15, EFS, H3-5, KDSR, GPR88, PPP2R5B, CDK6,
ZNF664, PCDHA4, SUZ12, NSMF, PPP1CB, GMCL2, NRK, GSPT1, SYT11, PLAG1, SYNGR2, LMO3, PRKG1, HNRNPCL1, CEP68, CUX1, MAGI1, CPEB3, ANKRD13A, PPP1R11, GTPBP2, NR2C2, YWHAQ, EPN2, EVI5,
GRB2, RTKN2, HNRNPCL4, PCDHA10, NIPA1, ESRRG, DESI2, QSOX2, GOLGA3, RAP1A, LIMCH1, GPBP1, PCDHA3, MED21, SMARCE1, TANC1, MIER3, PCSK7, CYLD, IGF1R, ALG9, B4GALT6, ZIC3, BAHD1, STK24,
PRPS1, MRPL22, SMARCC1, E2F3, XKRX, PHF8, HSPA4, EEF1AKMT2, KLF13, DAZAP1, HAS3, KAT6B, ARHGEF39, CALM3, FOXQ1, SUPT16H, ZMYM4, IGF2BP3, SCOC, EREG, PAIP2B, SPTSSA, RBBP6, NONO, SDHC,
RAP2C, SPCS2, NPC1, H3-3A, APBA2
